# mitochondrial outer membrane translocase complex assembly

Organism: Homo sapiens
Source: Gene Ontology annotations
Aspect: biological process
Evidence codes: IBA biological aspect of ancestor

The aggregation, arrangement and bonding together of a set of components to form a mitochondrial outer membrane translocase complex.

Genes annotated directly (3):
- MTX1 (metaxin 1): involved in, IBA
- MTX3 (metaxin 3): involved in, IBA
- MTX2 (metaxin 2): involved in, IBA

Identifier: GO:0070096
Synonyms: mitochondrion outer membrane translocase complex assembly; TOM complex assembly
Parent terms: is a protein-containing complex assembly; part of outer mitochondrial membrane organization
